Relations of Homo sapiens SH2D1A in curated interaction databases, through Pathway Commons

SH2D1A interacts with AR (IntAct/BioGRID) [PMID 24728074]; ARHGEF6 (IntAct/DIP/HPRD) [PMID 16983070]; ARHGEF7 (IntAct/DIP/HPRD) [PMID 16983070, 25416956]; ATF3 (IntAct/BioGRID) [PMID 25814554]; CAMK2B (BioGRID) [PMID 36736316]; CAMK2D (BioGRID) [PMID 36736316]; CAMK2G (BioGRID) [PMID 36736316]; CCDC74A (IntAct/BioGRID) [PMID 25814554]; CD244 (BIND/IntAct/DIP/BioGRID) [PMID 10358138, 11477068, 11489943, 15169881, 15841490, 16920955 and 4 more]; CD247 (IntAct) [PMID 22912825]; CD84 (BIND/IntAct/BioGRID/HPRD) [PMID 11389028, 11477068, 12115647, 12225753, 12928397]; CDC42 (IntAct/DIP) [PMID 16983070]; DDIT4L (IntAct) [PMID 32296183]; DOK1 (IntAct/BioGRID/HPRD) [PMID 10852966]; EGFR (IntAct/BioGRID) [PMID 16273093, 22973453]; ELAVL1 (BioGRID) [PMID 19322201]; ERBB2 (BioGRID) [PMID 22973453]; ERBB3 (IntAct/BioGRID) [PMID 16273093, 22973453]; ERBB4 (BioGRID) [PMID 22973453]; FOS (IntAct) [PMID 32814053]; FYB1 (IntAct/HPRD) [PMID 12458214, 15096483]; FYN (BIND/IntAct/DIP/BioGRID/HPRD) [PMID 12458214, 12545174, 16983070, 25416956]; GRB2 (HPRD) [PMID 9856458]; KIT (IntAct/BioGRID) [PMID 24728074]; LCK (IntAct/HPRD) [PMID 15096483, 24688028].
SH2D1A interacts with LETMD1 (IntAct/BioGRID) [PMID 25814554]; LHX3 (IntAct/BioGRID) [PMID 32296183]; LHX4 (IntAct/BioGRID) [PMID 25416956, 25910212]; LRP1B (BioGRID) [PMID 21420681]; LRRFIP2 (BioGRID) [PMID 33961781]; LY9 (BIND/IntAct/BioGRID/HPRD) [PMID 11389028, 11477068, 26221972]; LYN (BioGRID) [PMID 23503679]; MAPK11 (BioGRID) [PMID 9235954]; MAPK14 (BioGRID) [PMID 9235954]; MDP1 (BioGRID) [PMID 33961781]; MET (IntAct/BioGRID) [PMID 24728074]; NCK1 (IntAct/BioGRID) [PMID 25814554]; NEDD8-MDP1 (BioGRID) [PMID 33961781]; NGEF (IntAct/BioGRID) [PMID 25814554]; NIF3L1 (BioGRID) [PMID 33961781]; OLIG1 (IntAct/BioGRID) [PMID 25814554]; PTK2 (IntAct/BioGRID) [PMID 25814554]; SH2D1B (IntAct) [PMID 16920955]; SLAMF1 (BIND/IntAct/DIP/BioGRID/HPRD) [PMID 9774102, 10549287, 10607564, 11313386, 11389028, 11477068 and 8 more]; SLAMF6 (IntAct/BioGRID/HPRD) [PMID 11489943, 16920955, 22912825, 23346089, 24688028]; SLAMF7 (IntAct/HPRD) [PMID 12621057, 24642916]; SRC (IntAct) [PMID 32814053]; TNK2 (IntAct/BioGRID) [PMID 25416956, 25910212]; VCP (BioGRID) [PMID 19570996]; ZNHIT1 (IntAct/BioGRID) [PMID 25814554].